Organism: Mus musculus
Source: Mouse Genome Informatics, Mammalian Phenotype annotations of single-gene genotypes

Genes whose perturbation gives this phenotype (4):
- Nabp2 (nucleic acid binding protein 2): Nabp2<tm1.2Kkha>/Nabp2<tm1.2Kkha> PMID:23408915
- Pax1 (paired box 1): Pax1<un-ex>/Pax1<un-ex> PMID:9671740; Pax1<tm1Neu>/Pax1<tm1Neu> PMID:9671740; Pax1<un>/Pax1<un> PMID:9671740; 1 more
- Pdgfra (platelet derived growth factor receptor, alpha polypeptide): Pdgfra<tm10(Pdgfra/tor)Sor>/Pdgfra<tm10(Pdgfra/tor)Sor> PMID:12748302
- Tnf (tumor necrosis factor): Tnf<Bpsm1>/Tnf<+> PMID:26195802

Further genes annotated to more specific terms (88):
Acvr1, Arid5b, Ash1l, Bmp7, Bmpr2, Brd2, Cav1, Chtop, Chuk, Cirsr, Col4a2, Cpap, Csrnp1, Deaf1, Dlk1, Dmp1, Dppa4, Efnb1, En1, Evc, Eya1, Fgfr1, Foxc1, Fst, Fstl1,
Gdf11, Gnai3, Gpc3, Gsc, Gulo, hcp, Hoxa10, Hoxa4, Hoxa5, Hoxa6, Hoxb8, Hoxb9, Hoxc4, Hoxc8, Hoxc9, Hoxd3, Hoxd8, Ift140, Impa1, Intu, kkt, Lfng, Lmo4, Ltap1, Map3k4,
Mbtd1, Mdfi, Mllt3, Myf5, Myf6, Pcgf2, Pcgf6, Pds5a, Phc2, Phex, Psen1, Psip1, Ptch1, Rgn, Rpl38, Rps7, sc, Schip1, Scmh1, Sema3a, Sgpl1, Sik3, Six1, Slc29a1, Smarcad1,
smc, Sox11, Ssbp3, Tapt1, Tcf15, Tiparp, Traf4, Tshz1, Uncx, ur, Vangl2, Zfand5, Zfp950

Phenotype: abnormal rib joint morphology
any anomaly in the normal joining of the ribs to the vertebral column or to the sternum
Identifier: MP:0004625
Synonyms: abnormal rib articulation; abnormal rib attachment
Parent terms: is a abnormal joint morphology; is a abnormal thoracic cage morphology
Child terms with annotated genes: asymmetric rib joints (40); abnormal sternocostal joint morphology (64); abnormal costovertebral joint morphology (15); abnormal costochondral joint morphology (9)
